Set: MSTO-211H
Species: Homo sapiens
Database: Enrichr library DepMap WG CRISPR Screens Broad CellLines 2019
Set type: genes whose CRISPR knockout reduces the fitness of a cancer cell line
Resource: https://depmap.org/

Genes (396):
TRNAU1AP, AP1G2, ZEB2, E2F3, DOCK7, GTF2H2, LIG3, DHX35, SREBF1, ARID1A, TXNDC17, CIMAP2, PSAT1, MRPL22, ADCY3, ACTG1, COA6, NDUFA9, LRRC41, RNASEH2B, MRPL23, SPRING1, RBIS, LAMTOR1, LARP4,
CASQ2, MARCHF9, FAM186B, LIMD1, GPI, XRCC1, MGAT1, ZC3H7A, DSCC1, DDX39B, ARID2, AGL, WARS2, PDPR, LRRC37A, ANAPC7, H2BC15, STN1, HMBS, VPS54, ARPC2, CYP27B1, LTB4R, PUM1, CARS2,
GART, MDM2, TM7SF2, SLC7A1, CAND1, DENND2C, TEPSIN, PSME3, KMT2D, ABT1, BSCL2, CDK4, TIMM17A, YME1L1, NRBF2, SLC22A25, TMEM82, LMAN2, SCAF11, SETD1B, GPR137C, ARID3B, SSB, SCRT1, POLG,
RB1CC1, MECR, WDR48, DNAJC2, LIN54, SET, PFDN4, LCE2A, RBX1, DPH2, BRD7, CHD1, RPE65, FPGS, SLC18A3, ZBTB3, RBM33, SCAF4, WWTR1, TUBB4B, GTF3C3, H1-4, PRMT7, OXSM, SPRYD4,
GABPB1, THNSL2, MYG1, GSTM4, ATP5MG, C12orf56, SLC25A37, MZT2B, GAB4, PDCL, KNTC1, SLC2A1, PDCD6IP, TMT1A, KDM5A, TEAD3, RAD54L, RPIA, ANP32A, SNRPB2, ACD, SPTSSA, NEMF, MRPL51, GPT2,
MRPL1, NDUFV2, EMC2, MRPS15, H1-3, HSF4, COA5, C1orf162, GALNT12, BTAF1, YPEL1, JUN, FKBPL, DERL2, ZNF593, SLC35D1, CFAP184, TVP23C, CALM2, TIPRL, PYURF, WDR83, RFPL4B, RABEPK, UMPS,
NCOA4, ASPM, FOXL2, CD58, HEATR3, ADPRS, BARHL2, MTX2, UTP6, POLE3, CCNF, KRT17, IPO5, DPH1, FRG1, RPUSD4, CDKN2A, AKR7A3, HMGXB3, SEMA3F, USE1, HNRNPUL2, ACTR5, TAF13, NEK1,
MEN1, FLOT1, ABCB10, PNRC2, EAF1, ZNF335, MTCH2, B4GALT7, MSL1, MYCBP, ACAD9, ABCD3, MINDY1, CEP55, EXT1, KIF15, LPAR2, DIDO1, PPP1CC, MRPS28, FOXRED1, FNDC7, CYB5B, BTBD9, FZR1,
PSME2, ADSS2, ATIC, TIGD1, CIAO2A, DLD, CIP2A, NSUN4, QRICH1, VTA1, TPH2, GTPBP8, TFB1M, P2RY6, SLC35B2, API5, CLPB, FANCM, MRPL48, CAMLG, ANKRD17, CTU1, KRTAP4-7, EIF2AK4, H3C1,
DARS2, TUBD1, ATP5F1A, FAM174A, REEP2, PSPC1, ACTR3, DHX29, CHTOP, YAP1, TRPC1, PPM1J, MED25, HSPA8, SRD5A3, RRAGA, TYMS, YBX3, RBSN, MTERF4, EXT2, CKS2, UCHL5, BRD8, PALB2,
RELB, GON4L, CD2BP2, OXA1L, RPS27L, HIKESHI, NDUFAF7, BRD2, RAB18, MAPK14, CDK8, TSSK4, CBLN1, PDXDC1, EGLN2, RNF224, ATAD3B, LEO1, PLOD2, FSAF1, ELP4, SLC1A5, SUCO, TOMM70, ATP5PB,
BRAT1, EPC2, IDH3A, SOWAHC, BCCIP, C3orf38, SCYL1, AP1S3, FOSL1, H2AC11, KIF2C, CA7, ACSL3, SNX32, DPPA5, EAPP, TRMT61A, EEF1E1, TAPT1, IRS2, SNRPA, ZNF133, DCPS, COCH, RNASEH2A,
SERF2, DPF2, BTF3, COX18, RAB26, ACACA, WDTC1, AUNIP, PSMF1, UBIAD1, SYNCRIP, SLC35G6, PRP4K, C8orf33, RPL13A, RAB4A, VSIG10L, SDF2L1, MAPKAP1, DCAF15, DPPA2, DNAJB6, EMID1, RNF185, H3-5,
RAD1, RABAC1, SVIP, KEAP1, CCDC85B, MRPS2, NPM3, HSD11B1L, DAXX, PRADC1, UBFD1, UBE3D, IBA57, ZDHHC24, TMED10, CDK12, ZC3H10, VPS72, KIF18B, NBPF15, CDCA3, CDK10, TRIM28, CDIN1, FCHO2,
NEK6, MBD3L2, FANCC, PPME1, KCTD10, TEAD4, XRCC4, FGFR1, MIEN1, ZBTB39, PIGB, EFR3A, NHEJ1, KIF20A, SCTR, USP1, PIGH, RFK, PAICS, ADAT3, DET1, CCDC74A, FLII, RMND5A, PARN,
VAPA, UBE2S, NUP188, ZNF622, COP1, CDK2AP2, SMARCA4, TBL1XR1, CENPP, RANBP1, CSH2, MYB, EXTL3, VPS45, AGPAT2, SFRP1, CLPP, KLF16, DNAJC13, OVGP1, ARMC5
